# SKIC8 (SKI8 subunit of superkiller complex)

Organism: Homo sapiens
Source: TransmiR v3, ChIP-seq

Level 1: binding at a predicted promoter (7):
hsa-mir-5584, hsa-mir-4521, hsa-mir-6736, hsa-mir-10396a, hsa-mir-616, hsa-mir-26b, hsa-mir-3648-2

Level 2: binding at a promoter supported by high-throughput data (6):
- hsa-mir-1539
- hsa-mir-3679
- hsa-mir-4685
- hsa-mir-6726
- hsa-mir-6825
- hsa-mir-7976
